# dorsal mesocardium

Organism: Mus musculus
Source: Alliance of Genome Resources curated wild-type expression
Aspect: anatomical structure

Genes expressed here (24):
- Ugdh (UDP-glucose dehydrogenase): (TS20, RNA in situ) PMID:22815472
- Cxcl2 (C-X-C motif chemokine ligand 2): (TS19, immunohistochemistry) PMID:11444905
- Atp2a2 (ATPase, Ca++ transporting, cardiac muscle, slow twitch 2): (TS19, immunohistochemistry) PMID:12629673; (TS21, immunohistochemistry) PMID:12629673; 1 more
- Popdc2 (popeye domain containing 2): (TS17, knock-in reporter) PMID:18189275; (TS13, knock-in reporter) PMID:18189275
- Fn1 (fibronectin 1): (TS12, RNA in situ) PMID:20807571
- Tgfb1 (transforming growth factor, beta 1): (TS15, RNA in situ) PMID:12815630; (TS17, RNA in situ) PMID:12815630
- Vcan (versican): (TS13, RNA in situ) PMID:9734475
- Lrp4 (low density lipoprotein receptor-related protein 4): (TS15, RT-PCR) PMID:16434236
- Pou5f1 (POU domain, class 5, transcription factor 1): (TS15, RT-PCR) PMID:16434236
- Plpp3 (phospholipid phosphatase 3): (TS18, knock-in reporter) PMID:19123136
- Lmo7 (LIM domain only 7): (TS17, RNA in situ) PMID:19035355; (TS15, RNA in situ) PMID:19035355; 1 more
- Cxcr2 (C-X-C motif chemokine receptor 2): (TS22, immunohistochemistry) PMID:11444905; (TS20, immunohistochemistry) PMID:11444905; 2 more
- Acta2 (actin alpha 2, smooth muscle, aorta): (TS20, immunohistochemistry) PMID:12629673; (TS19, immunohistochemistry) PMID:12629673; 1 more
- Dhrs7 (dehydrogenase/reductase 7): (TS23, RNA in situ) PMID:21267068
- Esrra (estrogen related receptor, alpha): (TS17, RNA in situ) PMID:9256346
- Arid3b (AT-rich interaction domain 3B): (TS15, RNA in situ) PMID:25336743
- Map3k5 (mitogen-activated protein kinase kinase kinase 5): (TS17, RNA in situ) PMID:17602894; (TS15, RNA in situ) PMID:17602894
- Prrx1 (paired related homeobox 1): (TS13, RNA in situ) PMID:7577675
- Bmp6 (bone morphogenetic protein 6): (TS13, RNA in situ) PMID:9056639
- Hapln1 (hyaluronan and proteoglycan link protein 1): (TS15, immunohistochemistry) PMID:17822691
- Slc8a1 (solute carrier family 8 (sodium/calcium exchanger), member 1): (TS12, RNA in situ) PMID:10525196
- Casp3 (caspase 3): (TS15, immunohistochemistry) PMID:25482987
- Tgfb2 (transforming growth factor, beta 2): (TS15, RNA in situ) PMID:12815630; (TS12, RNA in situ) PMID:7687212
- Pitx2 (paired-like homeodomain transcription factor 2): (TS17, RNA in situ) PMID:12397115

Identifier: EMAPA:16213
Parent terms: part of heart mesentery
